# Stargardt disease 3

Organism: Xenopus laevis
Source: Alliance of Genome Resources disease annotations
Evidence codes: IEA electronic annotation

A stargardt disease that is characterized by macular pigmentary changes and yellow flecks and macular retinal pigment epithelium defects and has material basis in heterozygous mutation in the ELOVL4 gene on chromosome 6q14.

Associated genes (2):
- elovl4.L (ELOVL fatty acid elongase 4 L homeolog): implicated via orthology, IEA based on ELOVL4 (Hsa)
- elovl4.S (ELOVL fatty acid elongase 4 S homeolog): implicated via orthology, IEA based on ELOVL4 (Hsa)

Identifier: DOID:0061238
Synonyms: Macular dystrophy, autosomal dominant, chromosome 6-linked,; Macular dystrophy with flecks, type 3; Stargardt-Like Macular Dystrophy, Autosomal Dominant; STGD3
Parent terms: is a Stargardt disease
